glycerol-3-phosphate catabolic process
Macaca mulatta, Gene Ontology annotations

The chemical reactions and pathways resulting in the breakdown of glycerol-3-phosphate, a phosphoric monoester of glycerol.

Identifier: GO:0046168
Synonyms: glycerol-3-phosphate breakdown; glycerol-3-phosphate catabolism; glycerol-3-phosphate degradation
Parent terms: is a glycerol-3-phosphate metabolic process; is a organophosphate catabolic process; is a carbohydrate derivative catabolic process
Aspect: biological process
Evidence codes: IEA electronic annotation

Genes annotated directly (2):
- GPD1 (glycerol-3-phosphate dehydrogenase 1): involved in, IEA
- GPD1L (glycerol-3-phosphate dehydrogenase 1 like): involved in, IEA
